Organism: Homo sapiens
Source: Harmonizome dataset GeneSigDB Published Gene Signatures
Set type: PubMedID
Association: gene-PubMedID associations by PubMedID of publication reporting gene signature
Measurement: association by data aggregation

Genes (326):
ABCA13, ACAA1, ACAA2, ACADS, ACAT1, ACO1, ACO2, ACOT13, ACOX1, ACSL1, ACY3, ADGRA3, ADRA2B, AFG3L2, AGPAT3, AHCY, AK3, AKR1A1, ALAS1, ALDH1A2, ALDH1L1, ALDH2, ALDH4A1, ALDH5A1, ALDH6A1,
ALDH9A1, ALDOA, ALDOB, ALPL, AMN, AP1B1, AP2A2, APOE, AQP2, ARL5A, ARPP19, ATP1A1, ATP5F1A, ATP5F1C, ATP6V0B, ATP6V0D1, ATP6V1A, ATP6V1G1, B4GALT5, B4GALT6, BCL7A, BRI3, BSG, C11orf52, CA2,
CAB39L, CALML4, CBR1, CDH16, CDK16, CEP85, CHD4, CHD9, CHDH, CHKA, CHP1, CLSTN1, CLU, CNDP2, COBLL1, COL3A1, COL6A1, CPT2, CRAT, CRBN, CRYZ, CS, CSNK1G2, CSTF2, CTSA,
CTSD, CTSH, CUBN, CUX1, CYB561, CYLD, CYP51A1, CYTIP, DACH1, DAP, DHRS1, DNAJA3, DNAJC10, DPEP1, DYNC2LI1, ECH1, ENPP5, ENTPD5, EPB41L5, ERGIC3, ETFDH, FAH, FAM120A, FAM217A, FAM234A,
FBRSL1, FBXW5, FCGRT, FHL1, FLNB, FOLR1, FRRS1, FSCN2, FTH1, FUCA1, FUCA2, FURIN, GALM, GALNS, GATM, GCNT1, GCSH, GFM1, GGACT, GLB1L2, GLIS2, GLYAT, GM2A, GNPDA1, GPAT4,
GPRC5C, GPX3, GRHPR, GRINA, GSS, GSTT1, GSTZ1, GUCD1, HADH, HDAC6, HGD, HMGCS2, HOGA1, HOXB3, HSPA9, HSPD1, IAH1, IDH1, IDH2, IDH3B, IL6R, KAT2A, KIAA0232, KIAA1191, KIAA1614,
KL, KLK1, KXD1, LAMA5, LAMP1, LAP3, LDAH, LDHB, LDLRAD3, LIPA, LRP10, LRP2, LRPAP1, LYPD6, MAN2B2, MAP3K14, MAP7, MAPKAPK3, MAVS, MBTPS2, MCCC2, METTL26, MGST1, MIF, MINDY1,
MIOX, MSH2, MSRA, MTMR11, MYC, MYO3A, NAA60, NAPSA, NDRG1, NDRG3, NDUFS1, NEK1, NFYC, NHERF1, NIPAL2, NIPSNAP1, NNT, NPNT, NR2F6, NUAK2, NUDT3, OGDH, OXCT1, PAICS, PAN2,
PAQR5, PCBP3, PDHA1, PDZK1, PEPD, PEX19, PEX3, PEX5, PFDN6, PFKM, PGAP6, PIGQ, PITRM1, PKM, PLAU, PLPP2, PLPP6, POMGNT1, POR, PPP5C, PRDX1, PRPS2, PSAP, PTDSS2, PTGDS,
PTGES2, PTGR3, PTGS1, PTK2B, PTPN13, PTPRF, PXYLP1, RAB34, RAB3IP, RB1, RBBP8, RDX, RIDA, RND3, RNPEP, RTN3, RXRA, SAMD9L, SCP2, SCPEP1, SDHA, SEC23IP, SEC24C, SESTD1, SLC12A3,
SLC17A1, SLC22A17, SLC22A5, SLC22A6, SLC23A1, SLC25A10, SLC25A15, SLC25A39, SLC25A45, SLC25A5, SLC2A8, SLC34A1, SLC35E3, SLC39A9, SLC44A1, SLC52A3, SLC6A8, SLC7A8, SLK, SMPD1, SMPDL3A, SORD, SPINT1, SPP1, SPP2,
SRR, STARD4, STARD7, STEAP2, STX3, SUCLG2, SULT1C2, SUSD6, TACSTD2, TALDO1, TANGO2, TARS2, TCN2, TECR, TEX264, THNSL2, TKT, TMBIM6, TMED3, TMEM106A, TMEM106C, TMEM127, TMEM150A, TMEM25, TMX2,
TOR2A, TPRKB, TTC13, TTC7B, TWNK, TXNDC5, UBALD1, UBL7, UGT3A2, UQCRC1, USP10, VDAC1, VDR, VEGFB, VMP1, VPS35, VWA8, WLS, YBX1, YIPF4, ZBED3, ZCCHC14, ZDHHC21, ZMYM3, ZNF512B,
ZNF672

Gene list: 16498405-TableS4
Study: PMID:16498405
Link: http://genesigdb.org/genesigdb/signaturedetail.jsp?signatureId=16498405-TableS4
